Gene list: MP_SMALL_CRANIUM
Species: Mus musculus
Database: MSigDB 2026.2.Mm, Mammalian Phenotype Ontology
Description: reduced size of the cranium
Exact source: MP:0005352

Members (36):
Bmp5 Chuk Clcn7 Col2a1 Cpap Ddr2 Dph1 Dym Evc2 Eya1 Fgfr1 Fgfrl1 Gja1 Gpc6 Gtf2ird1 Hcfc1 Hmga2 Ift80 Lmna Lrp6 Lztr1 Med31 Mir92-1 Mnt Ogt
Otx2 Phex Postn Ptpn11 Slc35a3 Tbx1 Tent5a Tnfsf11 Trim37 Vax1 Zfhx4
